sarcoplasmic reticulum lumen
Rattus norvegicus, Gene Ontology annotations

The volume enclosed by the membranes of the sarcoplasmic reticulum.

Identifier: GO:0033018
Parent terms: is a endoplasmic reticulum lumen; part of sarcoplasmic reticulum
Child terms with annotated genes: terminal cisterna lumen (1)
Aspect: cellular component
Evidence codes: IBA biological aspect of ancestor; IEA electronic annotation; ISO sequence orthology; ISS sequence or structural similarity

Genes annotated directly (8):
- Calr (calreticulin): located in, ISS; IEA; ISO
- Calr4 (calreticulin 4): located in, IEA
- Calu (calumenin): located in, IEA
- Casq1 (calsequestrin 1): is active in, IBA | located in, ISS; IEA; ISO
- Casq2 (calsequestrin 2): is active in, IBA | located in, ISS; IEA; ISO
- Hsp90b1 (heat shock protein 90 beta family member 1): located in, ISS; IEA; ISO
- Manf (mesencephalic astrocyte-derived neurotrophic factor): located in, ISS; IEA; ISO
- Srl (sarcalumenin): located in, IEA
